Organism: Homo sapiens
Source: Harmonizome dataset DISEASES Experimental Gene-Disease Association Evidence Scores 2025
Set type: disease
Association: gene-disease associations by integrating evidence from experimental studies
Measurement: genetic association by data aggregation from genome-wide association and other genetic association studies

Genes (8):
CTSE, PM20D1, RAB7B, SLC26A9, RNF17, ATP12A, SLC6A14, CT83

Gene list: Ileus
